Organism: Mus musculus
Source: Gene Ontology annotations
Aspect: cellular component
Evidence codes: IBA biological aspect of ancestor; IDA direct assay; IEA electronic annotation; ISO sequence orthology; ISS sequence or structural similarity; TAS traceable author statement

Genes annotated directly (41):
- Adtrp (androgen dependent TFPI regulating protein): is active in, IBA | located in, IEA; ISO
- Aqp1 (aquaporin 1): located in, IDA (part of cardiac blood vessel endothelial cell; part of coronary capillary) PMID:23238222
- Asah2 (N-acylsphingosine amidohydrolase 2): located in, IDA PMID:12921776; IEA
- Bmpr1a (bone morphogenetic protein receptor, type 1A): colocalizes with, IEA; ISO
- Bmpr2 (bone morphogenetic protein receptor type 2): colocalizes with, IEA; ISO | located in, ISO
- Cacna1h (calcium channel, voltage-dependent, T type, alpha 1H subunit): located in, IDA (part of cardiac muscle cell; part of ventricle cardiac muscle) PMID:21084288; IDA (part of regular ventricular cardiac myocyte; part of neonate stage) PMID:21084288
- Cav1 (caveolin 1, caveolae protein): is active in, IDA PMID:11100121; IBA | located in, TAS PMID:10373486; IDA (part of fibroblast) PMID:11884617; IDA (part of lung) PMID:11884617; IDA (part of mammary gland) PMID:12388746; 9 more
- Cav2 (caveolin 2): is active in, IBA | located in, IDA (part of lung) PMID:11884617; IDA PMID:21832243; IEA; ISO; 2 more
- Cav3 (caveolin 3): is active in, IBA | located in, IDA (part of cardiac muscle cell; part of heart) PMID:12138167; IDA PMID:15155732; IDA (part of muscle cell; part of heart) PMID:16648270; IDA (part of heart; part of sarcolemma) PMID:19800018; 6 more
- Cavin1 (caveolae associated 1): is active in, IBA | located in, IDA PMID:18191225; IDA PMID:25514038; IEA; ISO; 2 more
- Cavin2 (caveolae associated 2): is active in, IBA | located in, ISS; IEA; ISO
- Cavin3 (caveolae associated 3): is active in, IBA | located in, IDA PMID:25588833; IEA; ISO; ISO PMID:24013648
- Cavin4 (caveolae associated 4): is active in, IBA | located in, IDA PMID:24567387; IEA; ISO
- Cd36 (CD36 molecule): is active in, IBA | located in, ISO
- Cdh15 (cadherin 15): located in, IDA (part of myotube; part of skeletal muscle tissue) PMID:14517320
- Ehd2 (EH-domain containing 2): located in, IDA PMID:24508342; IEA; ISO PMID:24013648
- Flot1 (flotillin 1): located in, IDA PMID:9153235; ISO; IEA
- Flot2 (flotillin 2): located in, IDA PMID:9153235; IEA; ISO; ISO PMID:24013648
- Hsp90aa1 (heat shock protein 90, alpha (cytosolic), class A member 1): is active in, IDA PMID:19487814
- Insr (insulin receptor): located in, IDA (part of fibroblast) PMID:16513830; IEA; ISO
- Jak2 (Janus kinase 2): located in, IDA (part of mammary gland) PMID:12388746
- Lipe (lipase E, hormone sensitive type): located in, IEA; ISS PMID:17026959
- Lrp6 (low density lipoprotein receptor-related protein 6): colocalizes with, ISO
- Lrp8 (low density lipoprotein receptor-related protein 8, apolipoprotein e receptor): is active in, IBA | located in, ISO
- Mapk1 (mitogen-activated protein kinase 1): located in, TAS PMID:19565474; ISS; IEA; ISO
- Mapk3 (mitogen-activated protein kinase 3): located in, TAS PMID:19565474; ISS; IEA; ISO
- Myof (myoferlin): located in, IDA PMID:17702744
- Nos1 (nitric oxide synthase 1, neuronal): colocalizes with, IDA (part of heart; part of sarcolemma) PMID:19800018
- Nos1ap (nitric oxide synthase 1 (neuronal) adaptor protein): colocalizes with, IDA (part of heart; part of sarcolemma) PMID:19800018
- Nos3 (nitric oxide synthase 3, endothelial cell): is active in, ISO PMID:9188442 | located in, IEA; ISO
- Pacsin2 (protein kinase C and casein kinase substrate in neurons 2): located in, IDA PMID:21610094; IEA; ISO; ISO PMID:24013648
- Plpp1 (phospholipid phosphatase 1): located in, IDA PMID:11535125; IEA
- Plvap (plasmalemma vesicle associated protein): colocalizes with, ISO | located in, IEA; ISO
- Popdc1 (popeye domain cAMP effector 1): located in, IDA PMID:24066022; IEA
- Scarb1 (scavenger receptor class B, member 1): is active in, IBA | located in, IDA PMID:9148942; IEA
- Smo (smoothened, frizzled class receptor): colocalizes with, IEA; ISO
- Smpd2 (sphingomyelin phosphodiesterase 2, neutral): is active in, IBA | located in, ISO; IEA
- Src (src proto-oncogene, non-receptor tyrosine kinase): located in, IDA PMID:12091389; ISO; IEA
- Tgfbr1 (transforming growth factor, beta receptor I): located in, ISO PMID:17878231
- Tgfbr2 (transforming growth factor, beta receptor II): located in, IEA; ISO; ISO PMID:17878231
- Trpc4 (transient receptor potential cation channel, subfamily C, member 4): located in, IDA (part of alimentary system smooth muscle) PMID:11897792

Genes annotated directly: located in, ISS; IEA; ISO (9):
Adcy8 Cln3 Entpd1 F2r Fxyd1 Kcnd2 Kif18a Plpp2 Ptgis

Genes annotated directly: located in, ISO (25):
- Hk1 (hexokinase 1)
- Hmox1 (heme oxygenase 1)
- Vdr (vitamin D (1,25-dihydroxyvitamin D3) receptor)
- Akap6 (A kinase anchor protein 6)
- Gnaq (guanine nucleotide binding protein, alpha q polypeptide)
- Ptgs2 (prostaglandin-endoperoxide synthase 2)
- Atp1b3 (ATPase, Na+/K+ transporting, beta 3 polypeptide)
- Kcnd3 (potassium voltage-gated channel, Shal-related family, member 3)
- Kcnma1 (potassium large conductance calcium-activated channel, subfamily M, alpha member 1)
- Pld2 (phospholipase D2)
- Erbb4 (erb-b2 receptor tyrosine kinase 4)
- Ctsb (cathepsin B)
- Adrb2 (adrenergic receptor, beta 2)
- Grk2 (G protein-coupled receptor kinase 2)
- Irs1 (insulin receptor substrate 1)
- Dlc1 (deleted in liver cancer 1)
- Igf1r (insulin-like growth factor I receptor)
- Adcyap1r1 (adenylate cyclase activating polypeptide 1 receptor 1)
- Ldlr (low density lipoprotein receptor)
- Tsc2 (TSC complex subunit 2)
- Slc2a3 (solute carrier family 2 (facilitated glucose transporter), member 3)
- Drd1 (dopamine receptor D1)
- Atp1a1 (ATPase, Na+/K+ transporting, alpha 1 polypeptide)
- P2ry12 (purinergic receptor P2Y, G-protein coupled 12)
- Slc27a1 (solute carrier family 27 (fatty acid transporter), member 1)

Genes annotated directly: located in, IEA (7):
- Adra1a (adrenergic receptor, alpha 1a)
- Adra1b (adrenergic receptor, alpha 1b)
- Efna5 (ephrin A5)
- Gask1a (golgi associated kinase 1A)
- Htr2a (5-hydroxytryptamine (serotonin) receptor 2A)
- Neu3 (neuraminidase 3)
- Spred1 (sprouty protein with EVH-1 domain 1, related sequence)

Genes annotated directly: located in, IEA; ISO (8):
Cdh13, Rangrf, Hck, Scn5a, Hdac6, Sele, Tfpi, Ptch1

Genes annotated directly: located in, ISO; IEA (6):
- Slc2a1 (solute carrier family 2 (facilitated glucose transporter), member 1)
- Atp1b1 (ATPase, Na+/K+ transporting, beta 1 polypeptide)
- Mlc1 (megalencephalic leukoencephalopathy with subcortical cysts 1 homolog (human))
- Atp1a2 (ATPase, Na+/K+ transporting, alpha 2 polypeptide)
- Fasl (Fas ligand)
- Slc22a6 (solute carrier family 22 (organic anion transporter), member 6)

Shown not to apply (1):
- Emp2 (epithelial membrane protein 2): colocalizes with, IDA PMID:14978215

Further genes annotated to more specific terms (10):
Cacna1c Cbl Cdh1 Coro1c Ctnna1 Ctnnb1 Ctnnd1 Lrrk2 Slc6a3 Sorbs1

GO term: caveola
A membrane raft that forms small pit, depression, or invagination that communicates with the outside of a cell and extends inward, indenting the cytoplasm and the cell membrane. Examples include flask-shaped invaginations of the plasma membrane in adipocytes associated with caveolin proteins, and minute pits or incuppings of the cell membrane formed during pinocytosis. Caveolae may be pinched off to form free vesicles within the cytoplasm.
Identifier: GO:0005901
Synonyms: caveolae
Parent terms: is a plasma membrane raft
Child terms with annotated genes: caveolar macromolecular signaling complex (3); flotillin complex (10); caveola neck (1)
